# Mesothelioma, Malignant

Organism: Homo sapiens
Source: Comparative Toxicogenomics Database

Marker or mechanism genes (120):
- CSF1 (colony stimulating factor 1): PMID 25162674
- OSMR (oncostatin M receptor): PMID 25756049
- ANXA2 (annexin A2): PMID 20682992
- CCL7 (C-C motif chemokine ligand 7): PMID 25162674
- PLLP (plasmolipin): PMID 25756049
- EGFR (epidermal growth factor receptor): PMID 27032653
- CLDN4 (claudin 4): PMID 28377727
- FCN2 (ficolin 2): PMID 23056237
- RAF1 (Raf-1 proto-oncogene, serine/threonine kinase): PMID 25756049
- NAT2 (N-acetyltransferase 2): PMID 16697254
- SOD2 (superoxide dismutase 2): PMID 20617513
- PDPN (podoplanin): PMID 22784439
- CLDN15 (claudin 15): PMID 28377727
- MSLN (mesothelin): PMID 19190155, 27032653
- PWAR6 (Prader Willi/Angelman region RNA 6): PMID 25756049
- CCL5 (C-C motif chemokine ligand 5): PMID 25162674
- MET (MET proto-oncogene, receptor tyrosine kinase): PMID 25756049
- KIT (KIT proto-oncogene, receptor tyrosine kinase): PMID 23056237
- FGD6 (FYVE, RhoGEF and PH domain containing 6): PMID 25756049
- PTPRF (protein tyrosine phosphatase receptor type F): PMID 25756049
- MTMR4 (myotubularin related protein 4): PMID 25756049
- SETDB1 (SET domain bifurcated histone lysine methyltransferase 1): PMID 26928227
- WWC1 (WW and C2 domain containing 1): PMID 25756049
- F9 (coagulation factor IX): PMID 23056237
- CLEC11A (C-type lectin domain containing 11A): PMID 25162674
- NANOS1 (nanos C2HC-type zinc finger 1): PMID 25756049
- IL3 (interleukin 3): PMID 25162674
- EPHX1 (epoxide hydrolase 1): PMID 16697254
- TBL1XR1 (TBL1X/Y related 1): PMID 25756049
- SMARCA2 (SWI/SNF related BAF chromatin remodeling complex subunit ATPase 2): PMID 25756049
- MDK (midkine): PMID 23056237
- COPG1 (coat protein complex I subunit gamma 1): PMID 26463840
- CALB2 (calbindin 2): PMID 22784439
- TP53 (tumor protein p53): PMID 37441092
- IL1A (interleukin 1 alpha): PMID 25162674
- IGF2BP3 (insulin like growth factor 2 mRNA binding protein 3): PMID 23621518
- TRAF7 (TNF receptor associated factor 7): PMID 26928227
- FN1 (fibronectin 1): PMID 23056237
- NGF (nerve growth factor): PMID 25162674
- SETD2 (SET domain containing 2, histone lysine methyltransferase): PMID 26928227
- ADAMTS2 (ADAM metallopeptidase with thrombospondin type 1 motif 2): PMID 26139392
- COL12A1 (collagen type XII alpha 1 chain): PMID 25756049
- SEMA4F (ssemaphorin 4F): PMID 25756049
- SERPINA4 (serpin family A member 4): PMID 23056237
- ICAM2 (intercellular adhesion molecule 2): PMID 23056237
- TXN (thioredoxin): PMID 27032653
- S100B (S100 calcium binding protein B): PMID 28377727
- CDH5 (cadherin 5): PMID 28377727
- PYCARD (PYD and CARD domain containing): PMID 26935421
- GPR37 (G protein-coupled receptor 37): PMID 25756049
- AGO2 (argonaute RISC catalytic component 2): PMID 25756049
- IL12B (interleukin 12B): PMID 25162674
- EFEMP1 (EGF-like fibulin extracellular matrix protein 1): PMID 27032653
- VIM (vimentin): PMID 22784439
- MIR197 (microRNA 197): PMID 27716620
- MLANA (melan-A): PMID 22784439
- FGF9 (fibroblast growth factor 9): PMID 25756049
- BCL2 (BCL2 apoptosis regulator): PMID 16850164
- LTA (lymphotoxin alpha): PMID 25162674
- CCL3 (C-C motif chemokine ligand 3): PMID 25162674
- HEPH (hephaestin): PMID 26818092
- CTNNB1 (catenin beta 1): PMID 22784439
- CCL27 (C-C motif chemokine ligand 27): PMID 25162674
- BAP1 (BRCA1 associated deubiquitinase 1): PMID 24928783, 25231345, 26463840, 26928227, 29112861
- CXCL13 (C-X-C motif chemokine ligand 13): PMID 23056237
- CDK6 (cyclin dependent kinase 6): PMID 25756049
- MIR125A (microRNA 125a): PMID 25756049
- IL6 (interleukin 6): PMID 25162674
- TNFRSF8 (TNF receptor superfamily member 8): PMID 23056237
- NF2 (NF2, moesin-ezrin-radixin like (MERLIN) tumor suppressor): PMID 23435014, 26463840, 26678224, 26928227, 29112861
- SF3B1 (splicing factor 3b subunit 1): PMID 26928227
- IL2RA (interleukin 2 receptor subunit alpha): PMID 25162674
- CDKN2A (cyclin dependent kinase inhibitor 2A): PMID 19223589, 21526190, 29112861, 37441092
- CLDN10 (claudin 10): PMID 28377727
- MIR484 (microRNA 484): PMID 25756049
- ILK (integrin linked kinase): PMID 23045294
- MIR32 (microRNA 32): PMID 27716620
- LIMCH1 (LIM and calponin homology domains 1): PMID 25756049
- APOA1 (apolipoprotein A1): PMID 23056237
- CFAP45 (cilia and flagella associated protein 45): PMID 26928227
- DDX51 (DEAD-box helicase 51): PMID 26928227
- GSTM1 (glutathione S-transferase mu 1): PMID 16697254
- CCNE2 (cyclin E2): PMID 25756049
- WT1 (WT1 transcription factor): PMID 22784439
- CDKN1A (cyclin dependent kinase inhibitor 1A): PMID 11453316
- SLC22A5 (solute carrier family 22 member 5): PMID 25756049
- FGF18 (fibroblast growth factor 18): PMID 25756049
- CCL23 (C-C motif chemokine ligand 23): PMID 23056237
- MUC1 (mucin 1, cell surface associated): PMID 22784439
- WNT3 (Wnt family member 3): PMID 25756049
- CXCL8 (C-X-C motif chemokine ligand 8): PMID 25162674, 28377727
- SDC1 (syndecan 1): PMID 27032653
- CXCL12 (C-X-C motif chemokine ligand 12): PMID 25162674
- MIF (macrophage migration inhibitory factor): PMID 25162674
- AGO1 (argonaute RISC component 1): PMID 25756049
- MIR1281 (microRNA 1281): PMID 27716620
- IFNG (interferon gamma): PMID 25162674
- MCAM (melanoma cell adhesion molecule): PMID 22784439, 23621518
- BCL10 (BCL10 immune signaling adaptor): OMIM 156240
- RXRA (retinoid X receptor alpha): PMID 25756049
- SHBG (sex hormone binding globulin): PMID 28377727
- SLC2A1 (solute carrier family 2 member 1): PMID 22784439
- ULK2 (unc-51 like autophagy activating kinase 2): PMID 26928227
- HGF (hepatocyte growth factor): PMID 25162674
- TGFB2 (transforming growth factor beta 2): PMID 25756049
- IL4 (interleukin 4): PMID 25162674
- CXCL9 (C-X-C motif chemokine ligand 9): PMID 25162674
- RYR2 (ryanodine receptor 2): PMID 26928227
- TFDP2 (transcription factor Dp-2): PMID 25756049
- CLDN8 (claudin 8): PMID 28377727
- MIR126 (microRNA 126): PMID 21483773
- TF (transferrin): PMID 26818092
- FTH1 (ferritin heavy chain 1): PMID 26818092
- GPR27 (G protein-coupled receptor 27): PMID 25756049
- HDAC4 (histone deacetylase 4): PMID 25756049
- PARP1 (poly(ADP-ribose) polymerase 1): PMID 21543585
- C9 (complement C9): PMID 23056237
- ENOX2 (ecto-NOX disulfide-thiol exchanger 2): PMID 26807072
- CLDN5 (claudin 5): PMID 28377727
- DDX3X (DEAD-box helicase 3 X-linked): PMID 26928227

Therapeutic target genes (1):
- KAT5 (lysine acetyltransferase 5): PMID 26780987

Identifier: MESH:D000086002
